Relations of Homo sapiens LINC01547 in curated interaction databases, through Pathway Commons

LINC01547 interacts with DDX39A (BioGRID) [PMID 32393512].